# Signaling by WNT in cancer

Organism: Homo sapiens
Source: Harmonizome dataset Reactome Pathways 2024
Set type: pathway
Association: protein-pathway associations from curated pathways
Measurement: association by literature curation

Genes (34):
CTBP2, KREMEN1, AXIN1, LRP5, GSK3B, PPP2R5D, PPP2CB, DKK2, PORCN, CSNK1A1, TCF7L2, PPP2R1A, CTBP1, FZD6, PPP2R5E, KREMEN2, DKK4, APC, AMER1, FZD4, PPP2R1B, LRP6, PPP2R5C, PPP2R5B, WNT3A,
PPP2R5A, DKK1, FZD5, PPP2CA, FZD8, CTNNB1, RNF43, TNKS2, TNKS

Link: https://reactome.org/PathwayBrowser/#/R-HSA-4791275
